Organism: Rattus norvegicus
Source: Gene Ontology annotations
Aspect: biological process
Evidence codes: ISO sequence orthology

Genes annotated directly (2):
- Cd47 (Cd47 molecule): involved in, ISO
- RT1-Db1 (RT1 class II, locus Db1): involved in, ISO

Further genes annotated to more specific terms (72):
Tslp Mir17 Bcl3 Fcgr2b F2rl1 Ptger4 Tnfsf4 Il21 Il23r Sash3 Cd274 Irf4 Ptger2 Trem2 Hspd1 Plcg2 Il12b Xcl1 Prkcz Thbs1 Tlr4 Mir194-1 Cd46 Tigit Il6
Cd84 Tnfrsf21 Tlr2 Inava Foxp3 Il4 Il13 Hmgb1 Trib2 Prg2 Mir145 Lgals5 Mirlet7c-2 Pibf1 Vsir Pdcd1lg2 Jak3 Mirlet7c-1 Il23a Ido1 Tyrobp Gdnf Tlr9 Pycard Syk
Rbm47 Ager Mir98 Clec7a Nod2 Mir194-2 Dll1 Tusc2 Mir106a Rad21 Cd28 Lilrb4 Lilra5 Cd40lg Isg15 Hgf Epx Fcer1g Cd83 Il20rb Btk Stat3

GO term: regulation of interleukin-10 production
Any process that modulates the frequency, rate, or extent of interleukin-10 production.
Identifier: GO:0032653
Synonyms: regulation of IL-10 production
Parent terms: is a regulation of cytokine production
Regulates: regulates interleukin-10 production
Child terms with annotated genes: negative regulation of interleukin-10 production (28); positive regulation of interleukin-10 production (47)
